# adhesion of symbiont to host

Organism: Homo sapiens
Source: Gene Ontology annotations
Aspect: biological process
Evidence codes: IDA direct assay; IMP mutant phenotype

The attachment of a symbiont to its host via either adhesion molecules, general stickiness, or other mechanisms. The host is defined as the larger of the organisms involved in a symbiotic interaction.

Genes annotated directly (3):
- ICAM1 (intercellular adhesion molecule 1): involved in, IDA in interaction with taxon 44130 PMID:2538243
- NECTIN2 (nectin cell adhesion molecule 2): involved in, IDA in interaction with taxon 10310 PMID:12915581
- SCARB1 (scavenger receptor class B member 1): involved in, IMP in interaction with taxon 11103 PMID:19087225

Shown not to apply (1):
- HSPD1 (heat shock protein family D (Hsp60) member 1): involved in, IDA in interaction with taxon 652616 PMID:20633027

Further genes annotated to more specific terms (9):
- ACE2 (angiotensin converting enzyme 2)
- CD209 (CD209 molecule)
- CLEC4M (C-type lectin domain family 4 member M)
- DPP4 (dipeptidyl peptidase 4)
- GAS6 (growth arrest specific 6)
- HSP90AB1 (heat shock protein 90 alpha family class B member 1)
- INHBB (inhibin subunit beta B)
- LRRC15 (leucine rich repeat containing 15)
- TMPRSS2 (transmembrane serine protease 2)

Identifier: GO:0044406
Synonyms: adhesion to other organism involved in symbiotic interaction
Parent terms: is a biological process involved in interaction with host
Child terms with annotated genes: adhesion of symbiont to host cell (11)
